# BMS493

Organism: Homo sapiens
Source: DGIdb

Targets (4):
- NR2E1 (nuclear receptor subfamily 2 group E member 1): agonist; GuideToPharmacology
- RARA (retinoic acid receptor alpha): inhibitor; DTC, GuideToPharmacology
- RARB (retinoic acid receptor beta): inhibitor; DTC, GuideToPharmacology
- RARG (retinoic acid receptor gamma): inhibitor; DTC, GuideToPharmacology
